GO term: axonal transport of mitochondrion
Species: Drosophila melanogaster
Database: Gene Ontology annotations
Description: The directed movement of mitochondria along microtubules in nerve cell axons.
Identifier: GO:0019896
Synonyms: axon transport of mitochondria
Parent terms: is a mitochondrion transport along microtubule; is a axonal transport
Child terms with annotated genes: anterograde axonal transport of mitochondrion (2); retrograde axonal transport of mitochondrion (2)
Aspect: biological process
Evidence codes: IDA direct assay; IEP expression pattern; IMP mutant phenotype

Genes annotated directly (8):
- Aplip1 (APPL-interacting protein 1): involved in, IMP PMID:16332540
- Arp1 (Actin-related protein 1): involved in, IMP PMID:17360970
- CG8004 (uncharacterized protein): involved in, IDA PMID:39657051
- DCTN1-p150 (Dynactin 1, p150 subunit): involved in, IMP PMID:16467387
- fh (frataxin): involved in, IDA PMID:20739558
- Marf (Mitochondrial assembly regulatory factor): involved in, IMP PMID:25313867
- milt (milton): involved in, IEP PMID:12495622; IMP PMID:12495622; IDA PMID:16717129; IDA PMID:39657051
- Miro (Mitochondrial Rho): involved in, IMP PMID:19403812; IMP PMID:22396657; IMP PMID:28904209; IDA PMID:39657051

Further genes annotated to more specific terms (3):
Arp10, Dhc64C, Khc
